Organism: Mus musculus
Source: miEAA, miRBase Seed family mature

microRNAs (1):
- mmu-miR-423-3p

microRNA set: GCUCGGU
